HCC2157
Homo sapiens, Harmonizome dataset Sanger Dependency Map Cancer Cell Line Proteomics

cell line derived from Breast Carcinoma Tumour (Cell Model Passports, SIDM00774)

Link: https://cellmodelpassports.sanger.ac.uk/passports/SIDM00774
Set type: cell line
Association: gene-cell line associations by differential expression of genes across cell lines
Measurement: protein expression by mass spectrometry

Higher abundance (97):
ANXA7, CAPS, CALML5, HDDC3, EFHD1, SEC24C, PCBD1, CUEDC2, APOL4, CHMP7, PC, DHTKD1, DNAJB12, WAC, HDHD3, MFGE8, KATNAL2, SUPV3L1, USP39, UBE2R2, NUDT3, NSMCE2, GALK1, XPNPEP3, NENF,
VCP, CDK1, DNAJB6, OAT, NR2C2AP, TTLL12, TSR2, NTMT1, DNAJC9, GMPPB, CPNE3, EIF2AK3, PSAP, RPS6KB1, MTAP, NECTIN3, AHCY, PIM1, TYSND1, GIT2, PRPSAP1, ANK2, COMTD1, STAT3, PDCD4,
STOML2, BID, RNF169, POLE4, MPST, SNX12, NLN, TOMM34, DFFA, RPP38, CDC37L1, RNF114, AZGP1, PRPF4, NHERF1, PPIF, PRPF3, ARMC1, PPA1, LSM14B, MTHFD2, WDR4, RAB11FIP1, ACO1, PHYH,
SIX4, QTRT1, POP1, MORF4L2, CXXC1, ACSL1, ADK, SOD1, RSU1, SIPA1L3, ITPA, DCAF7, UGP2, CPS1, RGS10, TPD52, FLAD1, MRGBP, CRABP1, PET100, CUL4B, CLASP1

Lower abundance (98):
AGPS, ANXA3, AP1G2, ARPC1B, BET1, BRD2, C11orf58, C19orf47, CARHSP1, CBLB, CDC42BPA, CDC50A, CERS1, CFAP20, CHURC1, CKAP4, CLIP2, CLTB, CMYA5, CNOT10, COL10A1, COL5A1, DCTD, DSCC1, DUS1L,
EIF2B1, EPB41, ERGIC2, EXT2, FLOT1, FLOT2, GNB2, GTPBP8, GYS2, HSP90AB4P, IFT122, IFT25, IGF2BP2, MAD2L2, MDN1, MKKS, NDE1, NDUFS4, NF2, NFKB1, NOL4L, NUP210, OCIAD2, OSBPL11, OSTC,
PARD3B, PARN, PHC2, PI4KA, PPCDC, PPFIA1, PPIG, PPP1R18, PPP3R1, RAB21, RBPJ, RSF1, SCFD1, SEC62, SLC9D1, SMARCA1, SMPD1, SPEN, SPNS1, STAM2, STX18, STX4, SUCLA2, SYNJ2BP, TAOK1,
TBX3, THBS2, TIMM22, TMEM132A, TMSB4Y, TMTC3, TMX1, TRADD, TSPYL5, TXNDC12, UBA5, UTRN, VAPA, VKORC1, VN1R110P, WDFY1, YEATS2, YIPF5, YIPF6, YLPM1, ZMYND11, ZNF652, ZNF687
